Phenotype: decreased DNA/DNA annealing activity
Species: Schizosaccharomyces pombe
Database: PomBase single-locus phenotype annotations
Description: A molecular function phenotype in which the observed rate of DNA/DNA annealing activity is decreased.
Identifier: FYPO:0005439
Synonyms: reduced DNA/DNA annealing activity
Parent terms: is a decreased catalytic activity; is a abnormal DNA/DNA annealing activity

Genes whose perturbation gives this phenotype (2):
- rad52 (DNA recombination mediator Rad52 (previously Rad22)): rad52-R45K (amino_acid_mutation, Not assayed or wild type, Enzyme assay data) PMID:32355220
- pfh1 (DNA repair and recombination protein): pfh1-delta21 (partial_amino_acid_deletion, Not assayed or wild type, gel electrophoresis) PMID:30053106
